# abnormal igg2c level

Organism: Mus musculus (genes given as human orthologs)
Source: Harmonizome dataset MPO Gene-Phenotype Associations
Set type: phenotype
Association: gene-phenotype associations from phenotyping studies of knockout mice
Measurement: association by various assays depending on phenotype

deviation from the normal levels of immunoglobulin class G2c level (Mammalian Phenotype Ontology, MP_0020178)

Genes (14):
BATF, CARD11, CD274, CD36, CD79A, CR2, DLK1, ICOS, IGHG1, IL4, NLRP6, PYCARD, RGS13, TRAF3IP2

Link: http://www.informatics.jax.org/searches/Phat.cgi?id=MP:0020178
